Organism: Homo sapiens
Source: Orphanet rare diseases and associated genes

Associated genes (13):
- LZTR1 (leucine zipper like post translational regulator 1): disease-causing somatic mutation(s), PMID:24075187 PMID:24071842
- TACC3 (transforming acidic coiled-coil containing protein 3): part of a fusion gene, PMID:22837387
- MGMT (O-6-methylguanine-DNA methyltransferase): biomarker tested, PMID:22380407 PMID:20556478
- FGFR3 (fibroblast growth factor receptor 3): part of a fusion gene, PMID:22837387
- SEPTIN14 (septin 14): part of a fusion gene, PMID:24075187 PMID:24071942
- NFKBIA (NFKB inhibitor alpha): biomarker tested, PMID:25215581
- IDH1 (isocitrate dehydrogenase (NADP(+)) 1): biomarker tested, PMID:18772396
- ROS1 (ROS proto-oncogene 1, receptor tyrosine kinase): part of a fusion gene, PMID:38845690
- TP53 (tumor protein p53): biomarker tested, PMID:17785346
- PPARG (peroxisome proliferator activated receptor gamma): biomarker tested, PMID:10851250
- FGFR1 (fibroblast growth factor receptor 1): part of a fusion gene, PMID:22837387
- EGFR (epidermal growth factor receptor): part of a fusion gene, PMID:24075187 PMID:24071942
- TACC1 (transforming acidic coiled-coil containing protein 1): part of a fusion gene, PMID:22837387

Disease: Giant cell glioblastoma
Identifier: ORPHA:251579
Parent terms: is a Glioblastoma
